# ATP transport

Organism: Dictyostelium discoideum
Source: Gene Ontology annotations
Aspect: biological process
Evidence codes: IEA electronic annotation; ISS sequence or structural similarity

The directed movement of ATP, adenosine triphosphate, into, out of or within a cell, or between cells, by means of some agent such as a transporter or pore.

Genes annotated directly (2):
- ancA (ADP/ATP translocase): acts upstream of or within, ISS PMID:10092866
- mcfQ (mitochondrial substrate carrier family protein): involved in, IEA

Identifier: GO:0015867
Parent terms: is a purine ribonucleotide transport; is a adenine nucleotide transport
Child terms with annotated genes: mitochondrial ATP transmembrane transport (1)
